Gene set: Ichthyosiform Erythroderma, Congenital
Species: Homo sapiens
Database: Enrichr library DisGeNET
Set type: genes associated with a disease
Resource: https://www.disgenet.org

Genes (23):
ALOX12B, GBA1, FLG, CYP4F22, CST6, ALOXE3, STS, NSDHL, LIPN, EBP, PNPLA1, ALDH3A2, LORICRIN, TGM1, NIPAL4, GATA3, LOX, SPINK5, ABCA12, SERPINA13P, SULT2B1, CERS3, SLC27A4
